RYR2-related catecholaminergic polymorphic ventricular tachycardia
Homo sapiens, Orphanet rare diseases and associated genes

Identifier: ORPHA:730618
Parent terms: is a Catecholaminergic polymorphic ventricular tachycardia

Associated genes (1):
- RYR2 (ryanodine receptor 2): disease-causing germline mutation(s), PMID:20301466
